chromosome 9p deletion syndrome
Mus musculus, Rat Genome Database disease ontology annotations

A chromosomal deletion syndrome characterized by trigonocephaly, flattened occiput midface hypoplasia, long philtrum, prominent forehead, broad flat nasal bridge, anteverted nares, malformed external ears, hypertelorism, hypertonia, delayed psychomotor development and that has material basis in a contiguous gene deletion on the short arm of chromosome 9.

Identifier: DOID:0060732
Synonyms: 9p syndrome; Alfi syndrome; chromosome 9, monosomy 9p; Monosomy 9p; monosomy 9p syndrome
Parent terms: is a chromosomal deletion syndrome
Evidence codes: IAGP association of genotype and phenotype

Genes annotated directly (1):
- Frem1 (Fras1 related extracellular matrix protein 1): IAGP from MouseDO
